Organism: Homo sapiens
Source: miEAA, NPInter mature

microRNAs (31):
hsa-miR-1224-3p hsa-miR-1298-5p hsa-miR-135b-5p hsa-miR-154-3p hsa-miR-155-3p hsa-miR-185-3p hsa-miR-186-3p hsa-miR-200b-5p hsa-miR-200c-3p hsa-miR-212-5p hsa-miR-326 hsa-miR-330-3p hsa-miR-338-3p hsa-miR-340-5p hsa-miR-374a-3p hsa-miR-374b-3p hsa-miR-374c-5p hsa-miR-410-3p hsa-miR-429 hsa-miR-4306 hsa-miR-452-3p hsa-miR-4644 hsa-miR-4676-3p hsa-miR-485-3p hsa-miR-487a-3p
hsa-miR-539-3p hsa-miR-655-3p hsa-miR-670-5p hsa-miR-6835-3p hsa-miR-892c-3p hsa-miR-93-3p

microRNA set: MYCBP
